microRNA set: negative regulation of canonical Wnt signaling pathway (GO:0090090)
Species: Homo sapiens
Database: miEAA, GO Annotations mature

microRNAs (6):
- hsa-miR-29b-3p
- hsa-miR-498-5p
- hsa-miR-665
- hsa-miR-199a-5p
- hsa-miR-29c-3p
- hsa-miR-1-3p
